Phenotype: cytolysis
Species: Danio rerio
Database: ZFIN single-gene phenotypes, by affected structure or process
Description: The rupture of cell membranes and the loss of cytoplasm.
Identifier: GO:0019835
Parent terms: is a cellular process
Aspect: biological process

Genes whose perturbation gives this phenotype (2):
- chuk (component of inhibitor of nuclear factor kappa B kinase complex): (increased occurrence) chuk<p20ad/p20ad> ZDB-PUB-100811-10
- epb41b (erythrocyte membrane protein band 4.1b): (increased occurrence) epb41b<tm303c/tm303c> (AB) ZDB-PUB-021029-1
